Organism: Homo sapiens
Source: DisGeNET, all sources
Class: Disease or Syndrome

Score 0.1 to 0.3 (4):
- PAX6 (paired box 6)
- PKD1 (polycystin 1, transient receptor potential channel interacting)
- WT1 (WT1 transcription factor)
- KANSL1 (KAT8 regulatory NSL complex subunit 1)

Score below 0.1, mostly text-mined (48):
TSC2, NR0B1, CREBBP, HTC2, IL1RAPL1, ACVRL1, ASCL1, ATR, FOXL2, RUNX1, CRKL, CYBB, EIF4E, ENG, EXT1, GPC5, GLI3, HBA1, HBA2, HOXA@, IGF1, MAOB, MBP, MFAP4, MSX2,
NF1, PDK1, POU3F4, PRKD1, PRODH, OPN1LW, RPGR, SCN8A, STK11, STXBP1, TBX1, TWIST1, UPK3A, MAMLD1, SPRY2, RAI1, KCNE5, RPS6KA6, CHD7, PAG1, PCBP4, SHANK3, MIR17HG

Disease: Contiguous gene syndrome
UMLS: C1855496
